Organism: Homo sapiens
Source: Enrichr library BioPlex 2017
Set type: proteins that physically interact with the named protein or belong to its complex
Resource: http://bioplex.hms.harvard.edu/

Genes (17):
ARRDC1, ARRDC3, ENTREP1, ENTREP3, ILDR1, LDLRAD4, LITAF, OCLN, PRRG3, SUSD6, TMEM171, TMEM51, TMEM52B, TMEM92, TNFAIP3, TNFRSF19, WBP1

Gene list: NEDD4L
